Organism: Xenopus laevis
Source: Gene Ontology annotations
Aspect: molecular function
Evidence codes: IEA electronic annotation

Genes annotated directly (2):
- rapsn.L: enables, IEA
- rapsn.S: enables, IEA

GO term: acetylcholine receptor binding
Binding to an acetylcholine receptor.
Identifier: GO:0033130
Parent terms: is a signaling receptor binding
